microRNA set: negative regulation of Toll signaling pathway (GO:0045751)
Species: Homo sapiens
Database: miEAA, GO Annotations indirect mature

microRNAs (25):
- hsa-miR-4647
- hsa-miR-4701-5p
- hsa-miR-4662b
- hsa-miR-4530
- hsa-miR-6791-3p
- hsa-miR-6778-3p
- hsa-miR-7108-3p
- hsa-miR-4426
- hsa-miR-6829-3p
- hsa-miR-6836-3p
- hsa-miR-4713-5p
- hsa-miR-6832-3p
- hsa-miR-6867-3p
- hsa-miR-552-3p
- hsa-miR-3658
- hsa-miR-646
- hsa-miR-7856-5p
- hsa-miR-629-3p
- hsa-miR-3934-5p
- hsa-miR-6782-3p
- hsa-miR-3152-5p
- hsa-miR-4258
- hsa-miR-2355-5p
- hsa-miR-6807-5p
- hsa-miR-1207-3p
